# M4 neuron

Organism: Caenorhabditis elegans
Source: WormBase anatomy annotations

Neuron class of one pharyngeal motorneuron.

Genes expressed here (37):
- abcf-3 (ABC transporter domain-containing protein): WBPaper00045601
- ace-2 (Carboxylic ester hydrolase): WBPaper00049020
- cam-1 (Tyrosine-protein kinase receptor cam-1): WBPaper00003851
- ceh-28 (Homeobox protein ceh-28): WBPaper00029055; WBPaper00031358; WBPaper00060123 | enriched, WBPaper00061651; WBPaper00065841
- ceh-34 (Homeobox protein ceh-34): WBPaper00037049; WBPaper00060123 | enriched, WBPaper00061651; WBPaper00065841
- cho-1 (High-affinity choline transporter 1): WBPaper00049020; WBPaper00060815 | enriched, WBPaper00065841
- dbl-1 (Protein dbl-1): WBPaper00003401; WBPaper00045065
- egl-17 (uncharacterized protein): WBPaper00003045 | enriched, WBPaper00065841
- egl-19 (Voltage-dependent L-type calcium channel subunit alpha): WBPaper00002912
- exc-7 (RRM domain-containing protein): WBPaper00058767
- fax-1 (Nuclear hormone receptor family member fax-1): WBPaper00026828
- flp-2 (SPREPIRF-amide): uncertain, WBPaper00024197
- flp-21 (GLGPRPLRF-amide): WBPaper00006174; WBPaper00024197 | enriched, WBPaper00065841
- flp-5 (GAKFIRF-amide): WBPaper00024197; WBPaper00050713 | enriched, WBPaper00061651; WBPaper00065841
- gcn-1 (TOG domain-containing protein): WBPaper00045601
- glc-3 (Ig-like domain-containing protein): WBPaper00060815 | enriched, WBPaper00065841
- glr-8 (Ionotropic glutamate receptor L-glutamate and glycine-binding domain-containing protein): WBPaper00004567; WBPaper00060815
- gpla-1 (Bursicon): WBPaper00062670 | enriched, WBPaper00065841
- ins-10 (INSulin related): WBPaper00045249 | enriched, WBPaper00061651; WBPaper00065841
- irx-1 (Putative iroquois-class homeodomain protein irx-1): WBPaper00060123 | enriched, WBPaper00065841
- lin-41 (Protein lin-41): WBPaper00061922
- lite-1 (High-energy light unresponsive protein 1): WBPaper00046411 | enriched, WBPaper00065841
- mpz-1 (PDZ domain-containing protein): WBPaper00055646; WBPaper00028370
- rig-3 (Neuronal immunoglobulin domain-containing protein rig-3): WBPaper00033047
- rig-5 (Ig-like domain-containing protein): WBPaper00033047
- ser-7 (G-protein coupled receptors family 1 profile domain-containing protein): WBPaper00006080; WBPaper00026843 | enriched, WBPaper00061651; WBPaper00065841
- slo-1 (BK channel;Calcium-activated potassium channel slo-1): WBPaper00027364
- smoc-1 (Thyroglobulin type-1 domain-containing protein): WBPaper00055882
- sng-1 (Synaptogyrin homolog 1): WBPaper00039786
- spp-12 (Saposin B-type domain-containing protein): WBPaper00062670
- sptf-3 (Specificity protein transcription factor 3): WBPaper00043906
- syg-1 (Ig-like domain-containing protein;Synaptogenesis protein syg-1): WBPaper00033047
- trh-1 (THR-like peptide hormone): WBPaper00051195 | enriched, WBPaper00061651; WBPaper00065841
- unc-17 (Vesicular acetylcholine transporter unc-17): WBPaper00045312; WBPaper00049020; WBPaper00060815 | enriched, WBPaper00065841
- unc-32 (V-type proton ATPase 116 kDa subunit a 1): WBPaper00002318
- unc-47 (Vesicular GABA transporter): WBPaper00050266
- zag-1 (Zinc finger E-box-binding homeobox protein zag-1): WBPaper00046084; WBPaper00055360; WBPaper00060123 | uncertain, WBPaper00006104

Genes expressed here: WBPaper00060123 (14):
- ceh-100 (Homeobox domain-containing protein)
- ceh-30 (Homeobox protein ceh-30)
- nsy-7 (Transcription factor nsy-7)
- ceh-48 (One cut domain family member)
- ceh-74 (Homeobox domain-containing protein)
- ceh-21 (Homeobox protein ceh-21)
- ceh-82 (Homeobox domain-containing protein)
- ceh-89 (Homeodomain-only protein)
- ceh-41 (Homeobox domain-containing protein)
- ceh-39 (Homeobox protein ceh-39)
- ceh-44 (Homeobox protein cut-like ceh-44)
- ceh-88 (Homeobox domain-containing protein)
- ceh-58 (Homeobox domain-containing protein)
- ceh-38 (Homeobox protein ceh-38;One cut domain family member)

Genes expressed here: enriched, WBPaper00061651; WBPaper00065841 (29):
- C34B4.3 (G_PROTEIN_RECEP_F1_2 domain-containing protein)
- C47E8.3 (G-protein coupled receptors family 1 profile domain-containing protein)
- dhrr-1 (G_PROTEIN_RECEP_F2_4 domain-containing protein)
- dig-1 (Mesocentin)
- eya-1 (Protein phosphatase eya-1)
- F14B6.2 (Lactamase_B domain-containing protein)
- F56C4.1 (uncharacterized protein)
- glb-19 (Globin domain-containing protein)
- glb-33 (G-protein coupled receptors family 1 profile domain-containing protein)
- gpx-1 (Glutathione peroxidase 1)
- hrg-14 (MFS domain-containing protein)
- ins-28 (INSulin related)
- kin-36 (Protein kinase domain-containing protein)
- lag-1 (Suppressor of hairless protein homolog)
- lgc-33 (Neurotransmitter-gated ion-channel ligand-binding domain-containing protein)
- nlp-62 (Neuropeptide)
- nlp-68 (Neuropeptide-like protein 68)
- nlp-71 (Neuropeptide-Like Protein)
- nlp-79 (Neuropeptide-Like Protein)
- nssp-53 (Neuropeptide-Like Protein)
- nssp-90 (Neuropeptide-Like Protein)
- pho-8 (intestinal acid PHOsphatase)
- skr-2 (Skp1-related protein)
- srv-7 (Serpentine Receptor, class V)
- ssp-28 (Saposin B-type domain-containing protein)
- T10E9.5 (Serpentine Receptor, class Z)
- Y38H6C.20 (Protein kinase domain-containing protein)
- Y53G8AL.4 (Apple domain-containing protein)
- Y75B8A.33 (DUF221-domain-containing protein)

Genes expressed here: enriched, WBPaper00061651 (8):
ceh-53 dpf-1 F54A3.6 hgap-1 mtl-2 obr-3 shw-1 ulp-2

Genes expressed here: enriched, WBPaper00065841 (157):
egl-21, npr-27, lgc-50, trp-2, C05C12.6, mgl-3, C16D9.6, nssp-84, H03E18.2, vab-2, K01B6.3, Y66D12A.24, R12G8.1, srx-45, kcnl-4, C16B8.2, nhr-136, irk-1, C09F12.3, nhr-236, acr-2, sre-3, B0198.2, nssp-41, F42A9.9,
ncs-5, cah-2, flp-26, C08G9.2, nca-2, F16F9.1, C54E4.1, mgl-1, sfrp-1, Y102E9.6, glb-3, nhr-15, srab-14, C47E8.9, glb-9, npr-14, W05G11.8, C46C2.3, nssp-5, gei-1, H43I07.4, qui-1, C54D10.5, nlp-80, cha-1,
F32D1.3, Y72A10A.1, hecw-1, H36N01.3, mig-39, M04C3.2, srsy-2, frpr-5, F07H5.7, sep-1, lin-3, C41G7.13, nssp-11, Y43F8B.3, ZC581.9, F35A5.2, glb-27, gopc-1, lury-1, F52A8.3, best-9, psd-1, Y47G6A.13, str-168, oig-4,
F55D12.5, F54E4.4, add-1, ZC334.7, nssp-35, ptr-5, aak-1, egl-47, rhgf-1, lin-18, F38B6.2, F07G11.2, sre-23, acr-3, npr-28, klu-1, dhs-16, nssp-2, Y38H6A.5, lim-7, C10B5.3, hot-7, T22F7.4, acy-2, C30G12.1,
W05H12.1, nssp-58, acr-15, ssu-2, T08G5.3, Y49G5B.1, R07A4.2, H10D18.5, rbf-1, F54F12.2, srd-49, F13D2.1, str-97, M7.12, kvs-3, CD4.1, Y38A10A.11, F02A9.7, C50F4.9, trp-1, M7.8, pll-1, dhs-17, C30H6.5, acr-19,
cal-4, ZK265.7, nhr-186, glam-4, C53D6.7, kvs-2, ZK1307.7, acr-16, AH9.1, C10E2.5, F46B6.9, mec-9, nhr-84, C39D10.11, srdf-3, npr-6, ZC21.6, Y38H6C.18, rig-6, C54G4.4, nhr-187, col-76, F47F2.1, E04F6.10, nssp-66,
C02F4.4, gda-2, nssp-62, shl-1, sul-2, F26B1.1, R13H4.7

Identifier: WBbt:0004467
Parent terms: is a pharyngeal motor neuron; is a cholinergic neuron; part of metacorpus
